Organism: Macaca mulatta
Source: Gene Ontology annotations
Aspect: biological process
Evidence codes: IEA electronic annotation

Genes annotated directly (2):
- RBKS (ribokinase): involved in, IEA
- NUDT5 (nudix hydrolase 5): involved in, IEA

GO term: D-ribose catabolic process
The chemical reactions and pathways resulting in the breakdown of D-ribose (ribo-pentose).
Identifier: GO:0019303
Synonyms: D-ribose breakdown; D-ribose catabolism; D-ribose degradation
Parent terms: is a D-ribose metabolic process; is a pentose catabolic process
